Organism: Caenorhabditis elegans
Source: WormEnrichr library Coexpression Predicted GO Biological Process 2018
Set type: genes predicted for the term from their co-expression with genes already linked to it

Genes (200):
abts-4, acr-19, acr-7, AH9.4, aps-1, aps-2, arch-1, asp-16, atat-2, B0024.3, B0285.6, B0563.7, blos-4, bud-31, C01A2.4, C01C4.3, C07H6.2, C14B9.10, C31H5.1, C37C3.12, C38C3.4, cal-1, cal-2, cal-4, cal-8,
calf-1, casy-1, cdkl-1, cex-1, cex-2, cfap-20, cka-2, ckk-1, cmk-1, cox-6A, cpx-1, cri-2, ctsa-3.2, cuc-1, cyp-33C12, cyp-33C6, dcs-1, dhfr-1, dlc-2, dlc-3, dnj-9, dop-1, dph-3, dsc-1, E02A10.3,
egl-17, elt-4, F11E6.6, F13D11.3, F26D11.1, F36F2.1, F37F2.2, F40F9.10, F53A9.8, F54B8.4, F54F7.10, F55C10.5, F59A7.2, fis-2, flp-10, flp-16, flp-21, flp-22, glc-4, gnrr-3, gpa-1, gpa-14, gpa-7, gpc-1, gpx-1,
gst-43, gstk-2, hen-1, hlh-17, hlh-8, hsb-1, hst-3.1, ifta-1, immp-1, ins-17, ins-18, iscu-1, K03A1.4, lev-1, lgc-30, lgc-41, lgc-53, lgc-57, lgg-3, lin-39, lite-1, lsm-6, lsm-7, lsm-8, mab-5,
mai-1, mdt-31, moc-6, mod-5, mps-1, mrpl-55, mrps-12, mrps-17, mutd-1, ncs-1, ndub-3, ndx-4, ndx-8, nlp-1, nlp-7, nphp-4, npr-1, npr-22, npr-27, odr-2, pag-3, pbo-5, pfn-3, phaf-1, phip-1,
phy-3, plpr-1, pqn-68, ptps-1, pxl-1, R07E4.3, rab-19, rab-37, ras-1, rgef-1, rgs-3, ric-4, rnt-1, rpb-9, rpl-34, rsl-24D1, scrm-2, sdhd-1, sel-7, serp-1.2, sftb-6, sftd-3, sid-5, skr-3, slc-17.1,
snb-1, snr-5, snr-6, snt-3, snt-6, sod-4, sox-3, spp-3, srh-149, srh-271, srh-276, srh-279, srh-297, srh-59, sro-1, stg-1, stn-1, sulp-3, sup-18, swt-2, T07A9.12, T23G4.2, tag-243, tin-13, tin-9.1,
tmem-218, tppp-1, trx-4, ttr-21, twk-14, twk-21, twk-23, twk-24, twk-26, twk-45, twk-7, tyra-2, ubl-5, unc-4, unc-75, vamp-8, W04C9.2, W05B10.4, Y37B11A.3, Y37D8A.25, Y39B6A.3, Y39B6A.34, Y50D4B.6, ZC8.6, ZK512.4

Set: positive regulation of ATP-dependent microtubule motor activity, plus-end-directed (GO:2000582)
